otic vesicle formation
Danio rerio, FishEnrichr library Phenotype GeneRIF

Set type: genes linked to the term through PubMed papers that mention both

Genes (12):
- tfap2a (transcription factor AP-2 alpha)
- sox3 (SRY-box transcription factor 3)
- ahr2 (aryl hydrocarbon receptor 2)
- gsc (goosecoid)
- osbpl2a (oxysterol binding protein-like 2a)
- osbpl2b (oxysterol binding protein-like 2b)
- sparc (secreted protein, acidic, cysteine-rich (osteonectin))
- nherf1a (NHERF family PDZ scaffold protein 1a)
- hdac1 (histone deacetylase 1)
- bmp7a (bone morphogenetic protein 7a)
- sox9b (SRY-box transcription factor 9b)
- sox2 (SRY-box transcription factor 2)
